# Sensorineural hearing loss-brainstem malformation-motor delay-balance impairment syndrome

Organism: Homo sapiens
Source: Orphanet rare diseases and associated genes

Associated genes (1):
- ATOH1 (atonal bHLH transcription factor 1): disease-causing germline mutation(s), PMID:41592563

Identifier: ORPHA:728662
Parent terms: is a Syndrome with a brainstem malformation as a major feature; is a Rare syndromic genetic deafness; is a Genetic syndrome with a brainstem malformation as a major feature
